Transcription factor: DLX2 (distal-less homeobox 2)
Organism: Homo sapiens
Source: ChEA3, GTEx co-expression library
Content: the 300 genes whose expression follows the factor's most closely across GTEx samples

Co-expressed genes (300):
DLX1 GRIN2D NPAS1 MIR137HG LINC00595 INSYN2B CPNE7 STEAP1B DKK1 LINC01930 HOXC13 SLC6A15 DLX2-DT AP1S1 LINC02454 FAM167A NME1 SHISA9 GABRA3 LINC00707 LNCAROD HMGA2 MARCHF4 PDZD11 TUBA1B
SPRY4-AS1 MAGED4 THY1 LINC00601 ACOT7 TUBB3 ELFN2 TGFBI RCN2 FMN2 PNMA8B MAP2 PNMA2 LINC01204 PNMA6F GAD1 EFNB3 ZNF804A LINC00941 DTD1 TNPO1-DT VMA21 LINC01910 LIMK1 RPSAP52
PPME1 CSMD2 CDH4 SLC39A10 GNB1 NAP1L5 DRAP1 SOX1 DEPDC1-AS1 ADGRA1 KRT35 MYOSLID ERCC2 ATCAY VSTM2A TUBB2A CEP15 MORN4 GRM7 ULBP3 SMIM10L2B DPF1 TANC2 SHC3 KIF20A
NT5E UCHL1 SYNGR3 FJX1 NRSN1 AP2M1 FSCN1 PSMD10 PLPPR5 TMEM196 DCX GAP43 SERPINE2 PIMREG PRKAR1B TMEM17 ALCAM GPR176 LY6H CSTPP1 FGF5 C2CD4C ADGRB1 SMIM43 VWC2L
C2orf80 HACD3 CNGB1 DYNLT2B NRCAM FBLL1 RTP5 SUMO3 CAMK2N1 TMEM121 NGB FNDC10 PNMA5 VSTM2A-OT1 HSD11B1L GPR45 LINC00517 YWHAB NRG3 DEPDC1 CDK5 TMEM130 IKBIP VSTM5 RPGRIP1L
RAB3C RFX8 PPIA C1orf216 LINC01119 NACC1 BEX3 B4GAT1 LYPD6 FAM120A2P ARF3 FOXRED2 LY6G6D ATP6AP2 RAB6B MAP1A DDAH1 NRSN2 KCNC2 AP2S1 BEX1 PPP5D1P ARNT2 GARS1 CNTN3
MMP17 ZMAT3 FDX2 HPRT1 PLPPR3 FIBP TMEM132D BRD3OS LINC01775 GNAS-AS1 INSM2 AIRE DACH2 IDS KRTAP11-1 FOXD1 SHANK1 BRINP2 SPDL1 KRT32 KIAA1549L GRIK1 LINC01085 AK5 NUTF2
ZDHHC22 FAM81A KRT28 KRT36 FRMPD4 HSPA13 DYNLL1 CLTC LOX SHCBP1 CALY LY6K SEZ6L LANCL2 BEX5 YWHAH CKAP2 PCDH19 MPP4 GTF2H3 CTNNA2 LRFN5 PACSIN1 KRTAP2-3 SKA3
MEIS3 KCNIP1 PNMA3 ZFP69B SMIM10L2A ELAVL4 SAPCD2 SMIM17 CCK STMN3 ARL6 SEPTIN11 IGF2BP3 KRT73 KBTBD6 DLL3 ASIC2 SP9 TAGLN3 NETO1 KCNQ3 STK32C CASKIN1 PABPC1L2B NALF1
EMC1 CELF5 KIF4A GRIN3A UNC5D PFN2 TRAM1L1 NECAB2 CSMD3 KRT33A FAM234B LINC00525 PRR7 KRT82 CKAP2L TMEFF2 STOML1 YWHAE PCDHGA12 NAP1L3 KRT85 LINC00619 CALHM4 OR2AG2 KRT31
LINC01234 KCNIP3 PSAT1 CSPG5 LINGO1 FAIM2 ARL6IP1 AASDHPPT CHST1 FXYD7 COL6A3 PTPRD-DT GRIA3 PRR9 KRT87P MAGEE1 SGTB ASPM TUBB TFPI2 KRT27 NCS1 BASP1 ZFP41 KIF3C
SNPH KCTD16 ARHGEF4 UBE2V2 CNTNAP5 RTN3 TMEM59L DCBLD2 GNG3 GREM1 SORCS3 MAGED4B LOXL2 GPRIN1 ZNF469 PRDM12 CCNB1 CNRIP1 APBA1 LINC01122 ATP6V1A SULT4A1 CIT KRT75 DPP10
